Transcription factor: ZNF580 (zinc finger protein 580)
Species: Homo sapiens
Database: ChEA3 tissue library, circulatory
Content: genes co-expressed with the factor in samples of this tissue

Co-expressed genes (300):
UBALD1, CCDC106, MOSPD3, ZNF865, TBC1D17, MAP1LC3A, RNF208, GLI4, NAT14, NAA80, ZNF575, TMEM259, FIZ1, TUBG2, MYPOP, EPN1, SAMD10, GPR137, ZNF428, RTL8A, VPS9D1, ATP5F1D, ABHD8, TMUB1, RP11-274B21.3,
MED25, SNRNP70, MPND, SHARPIN, PTOV1, PRR7, KAT2A, ARMC7, RING1, SIX5, CFAP184, SLC45A1, BORCS8-MEF2B, RP11-274B21.4, DXO, UCN, PEX11G, TMEM86B, DNAJC30, USP21, RFNG, ZNF837, NME4, FASTK, ZNF579,
JMJD8, RAB11B, R3HDM4, FAAP20, PIGZ, CTDNEP1, G6PC3, ADAT3, OCEL1, CTXN1, MLST8, MSRB1, CYSRT1, ENTREP3, CUEDC1, CHMP6, ZBTB45, SPHK2, ETV2, ABHD16B, MAP2K7, SH2B1, TEPSIN, NME3, ZFTRAF1,
ZNF784, MAP7D1, SDF4, ZNF446, ZNF628, NDUFS8, SNORC, SCAMP4, AC002398.9, NLGN2, NRSN2, PCGF2, MIR1199, INO80E, SAXO4, SH3GL1P3, C6orf136, SHISA4, GAMT, ATG4B, MEN1, ZNF524, TMEM240, DNAJC4, CC2D1A,
TNFSF12, CPTP, COL11A2, HCN3, PAK4, ZDHHC8, SPATC1L, RUSC1, ZNF444, FAM229A, ASIC3, AC112497.1, FO538757.1, ZGLP1, CCDC124, PPP1R35, FAM234A, TAB1, RBM42, LRFN3, ZNF775, ZNHIT2, THAP8, SPPL2B, SLC25A35,
C11orf68, TMEM175, GPS1, SH3GLB2, RP4-669L17.8, RHOT2, KLHL17, ZNF692, PEX14, ATP6V0C, UNC119, COASY, SSH3, CAMTA2, BAD, HCFC1R1, PRR14, TMEM256-PLSCR3, MAPK7, PMVK, GAS2L1, CLPP, HSD17B1, MRPL4, RAB24,
LCAT, CCDC61, MAP3K10, MEF2B, CCDC183, TMEM161A, NDOR1, SIRT6, ZNF768, GNB2, STARD3, ZMIZ2, EMD, TAFAZZIN, EFNA3, DUSP8P5, ZDHHC12, SLC75A1, CCDC85B, COMTD1, TCEA2, ALKBH6, LMF2, TESK1, KIFC2,
TSNAXIP1, HDAC10, AKT1S1, RP11-34P13.15, NAA60, IKBKG, CBARP, TRABD, PCSK4, JMJD7, WIZ, ABHD14B, CACNB1, NPRL3, RAB1B, WBP1, ZNF219, ROGDI, ZNF653, SDHAF1, NSMF, SYNGR2, TPRN, CSNK1D, PGLS,
TRADD, MVB12A, OTUD5, TBC1D25, MAP2K2, ZFPM1, BBLN, FAM50A, SCAF1, PORCN, PPM1J, SGSH, GFER, MED16, RNPEPL1, GSK3A, MCRIP1, CLPTM1, ACBD4, USF2, ANAPC2, RP11-793H13.10, PPP1R12C, CFAP119, NPDC1,
ANTKMT, SLC9A5, MMP24OS, SCNN1D, REEP6, SIRT3, PYGO2, VPS37D, SDR39U1, TMEM94, SLC25A39, PLD3, DECR2, PLCD3, FRS3, POLR2E, HYAL3, PIGQ, NAGLU, KCTD17, RELL2, GNB3, SELENOO, SLC33A2, LMTK3,
CYB5R3, SHKBP1, COPE, CLDN15, TRAPPC1, LRRC75B, MCOLN1, RHBDD3, TMEM143, FHIP2B, RP11-5A19.5, DPP7, TRIM62, SAP25, WASH7P, KLF16, ZNF513, ENKD1, GDF1, CENPT, URAHP, OXLD1, SPATA20, ISOC2, FAM89B,
MED15, METTL26, RNF187, GRN, CFAP410, FBXL9P, JOSD2, ALKBH7, TRIP6, FKBP8, CNOT3, FAM174C, HSF1, MINK1, FAM53A, YIF1B, FBXW9, SOX15, KPTN, SSBP4, DDRGK1, ARHGDIA, ARRDC1, CSNK1G2, LMNTD2
